L-lysine efflux transmembrane transporter activity
Escherichia coli K-12, Gene Ontology annotations

Enables the transfer of L-lysine from the inside of the cell to the outside of the cell across a membrane.

Identifier: GO:0015661
Synonyms: L-lysine exporter activity; L-lysine, 2,6-diaminohexanoic acid efflux transmembrane transporter activity
Parent terms: is a L-lysine transmembrane transporter activity; is a L-amino acid efflux transmembrane transporter activity
Aspect: molecular function
Evidence codes: IBA biological aspect of ancestor; IEA electronic annotation; IMP mutant phenotype

Genes annotated directly (1):
- lysO (L-lysine/thialysine exporter): enables, IMP PMID:25845847; IEA; IBA
